# mitotic metaphase chromosome recapture

Organism: Nakaseomyces glabratus CBS 138
Source: Gene Ontology annotations
Aspect: biological process
Evidence codes: IEA electronic annotation

A mechanism to recapture 'lost' chromosomes (chromosomes which have become detached from the spindle) during metaphase of mitotic chromosome segregation. Chromosomes with unattached kinetochores are migrated along (non polar) spindle microtubules to the mitotic spindle pole body by a combination of microtubule depolymerisation and 'kinetochore sliding' (migration of the chromosome along the microtubule). The chromosome subsequently migrates along the polar spindle microtubule to the metaphase plate.

Genes annotated directly (2):
- CAGL0I07029g: acts upstream of or within, IEA
- KAR3 (Kar3p): acts upstream of or within, IEA

Identifier: GO:1990942
Synonyms: kinetochore retrieval; metaphase chromosome retrieval to the spindle pole body; microtubule sliding involved in kinetochore retrieval; microtubule sliding involved in metaphase chromosome retrieval to the spindle pole body; microtubule sliding involved in sister kinetochore recapture; sister kinetochore recapture
Parent terms: is a chromosome localization; part of mitotic metaphase chromosome alignment
